Organism: Homo sapiens
Source: TFLink, small- and large-scale evidence

Targets (44):
- ANKMY2 (ankyrin repeat and MYND domain containing 2)
- ANKRD13A (ankyrin repeat domain 13A)
- ARPC4 (actin related protein 2/3 complex subunit 4)
- ARPC4-TTLL3 (ARPC4-TTLL3 readthrough)
- BCCIP (BRCA2 and CDKN1A interacting protein)
- BCL11A (BCL11 transcription factor A)
- BCL6 (BCL6 transcription repressor)
- BZW2 (basic leucine zipper and W2 domains 2)
- CDH1 (cadherin 1)
- COMMD6 (COMM domain containing 6)
- CPSF2 (cleavage and polyadenylation specific factor 2)
- DNAAF3 (dynein axonemal assembly factor 3)
- EED (embryonic ectoderm development)
- EIF3B (eukaryotic translation initiation factor 3 subunit B)
- FAM53C (family with sequence similarity 53 member C)
- FZR1 (fizzy and cell division cycle 20 related 1)
- HEXIM1 (HEXIM P-TEFb complex subunit 1)
- HYAL2 (hyaluronidase 2)
- MRPL46 (mitochondrial ribosomal protein L46)
- MRPS11 (mitochondrial ribosomal protein S11)
- MYL12A (myosin light chain 12A)
- NDUFB1 (NADH:ubiquinone oxidoreductase subunit B1)
- NOCT (nocturnin)
- OGA (O-GlcNAcase)
- PAFAH1B3 (platelet activating factor acetylhydrolase 1b catalytic subunit 3)
- PMVK (phosphomevalonate kinase)
- POLR1G (RNA polymerase I subunit G)
- PPP1R13L (protein phosphatase 1 regulatory subunit 13 like)
- PRKCI (protein kinase C iota)
- RSPO2 (R-spondin 2)
- SIRT4 (sirtuin 4)
- SMC3 (structural maintenance of chromosomes 3)
- SNX8 (sorting nexin 8)
- STK35 (serine/threonine kinase 35)
- SYVN1 (synoviolin 1)
- TADA3 (transcriptional adaptor 3)
- TAF15 (TATA-box binding protein associated factor 15)
- TWIST1 (twist family bHLH transcription factor 1)
- UQCRC2 (ubiquinol-cytochrome c reductase core protein 2)
- UROS (uroporphyrinogen III synthase)
- VEGFA (vascular endothelial growth factor A)
- WASF2 (WASP family member 2)
- WNT3A (Wnt family member 3A)
- WRAP53 (WD repeat containing antisense to TP53)

Transcription factor: FOXQ1 (forkhead box Q1)
